# RNA polymerase II CTD heptapeptide repeat phosphatase activity

Organism: Homo sapiens
Source: Gene Ontology annotations
Aspect: molecular function
Evidence codes: IBA biological aspect of ancestor; IDA direct assay; IEA electronic annotation; IMP mutant phenotype

Catalysis of the reaction: RNA polymerase II large subunit CTD heptapeptide repeat--phospho-L-serine/threonine (consensus YSPTSPS) + H2O = RNA polymerase II large subunit + phosphate.

Genes annotated directly (7):
- RPAP2 (RNA polymerase II associated protein 2): enables, IMP PMID:22137580; IEA; IBA
- CTDSPL (CTD small phosphatase like): enables, IEA; IBA
- CTDSPL2 (CTD small phosphatase like 2): enables, IDA PMID:26920047
- CTDSP2 (CTD small phosphatase 2): enables, IDA PMID:12721286; IEA; IBA
- CTDP1 (CTD phosphatase 1): enables, IDA PMID:12721286; IDA PMID:9765293; IEA; IBA
- CTDSP1 (CTD small phosphatase 1): enables, IDA PMID:12721286; IEA; IBA
- SSU72 (SSU72 homolog, RNA polymerase II CTD phosphatase): enables, IDA PMID:20861839; IBA

Genes annotated directly: enables, IBA (6):
SSU72L5, SSU72L1, SSU72L2, SSU72L4, SSU72L6, SSU72L3

Further genes annotated to more specific terms (2):
- PPP1CA (protein phosphatase 1 catalytic subunit alpha)
- PPP2CA (protein phosphatase 2 catalytic subunit alpha)

Identifier: GO:0008420
Synonyms: CTD phosphatase activity; RNA polymerase II carboxy-terminal domain phosphatase activity
Parent terms: is a protein serine/threonine phosphatase activity; is a RNA polymerase II CTD heptapeptide repeat modifying activity
Child terms with annotated genes: RNA polymerase II CTD heptapeptide repeat S2 phosphatase activity (1); RNA polymerase II CTD heptapeptide repeat S5 phosphatase activity (2); RNA polymerase II CTD heptapeptide repeat S7 phosphatase activity (1)
